sudden death
Homo sapiens, Harmonizome dataset HPO Gene-Disease Associations

Rapid and unexpected death. (Human Phenotype Ontology, HP_0001699)

Link: http://compbio.charite.de/hpoweb/showterm?id=HP:0001699
Set type: phenotype
Association: gene-phenotype associations by mapping disease genes to disease phenotypes
Measurement: association by data aggregation

Genes (14):
CACNA1C, CALM1, CASQ2, CAV3, HADHA, HRAS, JUP, MYH7, MYLK2, RYR2, SCN5A, SOST, TNNT2, TTN
